Organism: Homo sapiens
Source: Enrichr library huMAP
Set type: proteins that physically interact with the named protein or belong to its complex
Resource: http://proteincomplexes.org/

Genes (54):
EBNA1BP2, EEF1A1, EEF1G, EEF2, HNRNPU, MTHFD1, NAP1L1, NAP1L4, NPM1, PABPC1, PES1, RBM46, RPL10, RPL10A, RPL13, RPL14, RPL18, RPL18A, RPL21, RPL22, RPL23, RPL23A, RPL27, RPL27A, RPL3,
RPL30, RPL31, RPL35, RPL36, RPL37A, RPL4, RPL6, RPL7, RPL7A, RPL8, RPL9, RPLP0, RPLP2, RPS11, RPS13, RPS15, RPS15A, RPS18, RPS20, RPS23, RPS25, RPS3, RPS3A, RPS4X, RPS8,
RPS9, SRP14, SUPT5H, YBX1

Gene set: NCL
